Set: ROTTLERIN
Species: Homo sapiens
Database: Harmonizome dataset DGIdb Drug Targets 2026
Description: A chromenol that is 2,2-dimethyl-2H-chromene substituted by hydroxy groups at positions 5 and 7, a 3-acetyl-2,4,6-trihydroxy-5-methylbenzyl group at position 6 and a (1E)-3-oxo-1-phenylprop-1-en-3-yl group at position 8. A potassium channel opener, it is isolated from Mallotus philippensis. (Chemical Entities of Biological Interest Ontology, CHEBI_8899)
Link: https://dgidb.org/results?searchType=drug&searchTerms=ROTTLERIN
Set type: drug
Association: protein-drug associations by data aggregation and curation
Measurement: association by data aggregation

Genes (12):
- RHOA (ras homolog family member A)
- PRKCD (protein kinase C delta)
- RGS4 (regulator of G protein signaling 4)
- KAT2A (lysine acetyltransferase 2A)
- CBX1 (chromobox 1)
- USP1 (ubiquitin specific peptidase 1)
- POLI (DNA polymerase iota)
- KCNH2 (potassium voltage-gated channel subfamily H member 2)
- ALDH1A1 (aldehyde dehydrogenase 1 family member A1)
- MAPT (microtubule associated protein tau)
- VDR (vitamin D receptor)
- EHMT2 (euchromatic histone lysine methyltransferase 2)
